microRNA set: C11orf87
Species: Homo sapiens
Database: miEAA, miRTarBase mature

microRNAs (4):
- hsa-miR-4520-3p
- hsa-miR-4638-3p
- hsa-miR-501-5p
- hsa-miR-6736-3p
